CTC-228N24.3
Homo sapiens, miEAA, NPInter mature

microRNAs (109):
hsa-miR-103a-2-5p, hsa-miR-106a-3p, hsa-miR-106b-3p, hsa-miR-1271-3p, hsa-miR-129-5p, hsa-miR-130a-3p, hsa-miR-130b-3p, hsa-miR-139-3p, hsa-miR-142-3p, hsa-miR-143-3p, hsa-miR-145-3p, hsa-miR-154-3p, hsa-miR-15b-5p, hsa-miR-16-1-3p, hsa-miR-186-3p, hsa-miR-188-3p, hsa-miR-192-3p, hsa-miR-193b-3p, hsa-miR-195-3p, hsa-miR-199a-5p, hsa-miR-199b-5p, hsa-miR-19b-1-5p, hsa-miR-20b-3p, hsa-miR-214-5p, hsa-miR-215-5p,
hsa-miR-216a-3p, hsa-miR-217-5p, hsa-miR-218-1-3p, hsa-miR-28-3p, hsa-miR-296-3p, hsa-miR-29b-2-5p, hsa-miR-300, hsa-miR-301a-3p, hsa-miR-301b-3p, hsa-miR-302a-3p, hsa-miR-302b-3p, hsa-miR-302d-3p, hsa-miR-302e, hsa-miR-31-5p, hsa-miR-3129-5p, hsa-miR-3167, hsa-miR-3184-3p, hsa-miR-320b, hsa-miR-320c, hsa-miR-320d, hsa-miR-326, hsa-miR-330-3p, hsa-miR-335-3p, hsa-miR-340-5p, hsa-miR-346,
hsa-miR-361-3p, hsa-miR-365a-3p, hsa-miR-365b-3p, hsa-miR-3666, hsa-miR-369-3p, hsa-miR-372-3p, hsa-miR-373-3p, hsa-miR-374a-3p, hsa-miR-374b-3p, hsa-miR-375-3p, hsa-miR-376a-3p, hsa-miR-376b-3p, hsa-miR-376c-3p, hsa-miR-377-3p, hsa-miR-378a-5p, hsa-miR-378c, hsa-miR-378h, hsa-miR-381-3p, hsa-miR-382-5p, hsa-miR-410-3p, hsa-miR-422a, hsa-miR-423-5p, hsa-miR-424-5p, hsa-miR-425-5p, hsa-miR-4295,
hsa-miR-433-3p, hsa-miR-4429, hsa-miR-452-3p, hsa-miR-454-3p, hsa-miR-485-3p, hsa-miR-486-3p, hsa-miR-487a-3p, hsa-miR-494-3p, hsa-miR-495-3p, hsa-miR-497-3p, hsa-miR-503-3p, hsa-miR-506-3p, hsa-miR-5195-3p, hsa-miR-519d-3p, hsa-miR-520a-5p, hsa-miR-520b-3p, hsa-miR-520c-3p, hsa-miR-520d-5p, hsa-miR-520e-3p, hsa-miR-520f-3p, hsa-miR-526b-3p, hsa-miR-532-3p, hsa-miR-539-3p, hsa-miR-5590-3p, hsa-miR-5688,
hsa-miR-665, hsa-miR-6835-3p, hsa-miR-6884-5p, hsa-miR-6893-3p, hsa-miR-760, hsa-miR-876-5p, hsa-miR-9-5p, hsa-miR-93-3p, hsa-miR-96-5p
